ZEB2 (zinc finger E-box binding homeobox 2)
Homo sapiens, ChEA3 tissue library, colon

Content: genes co-expressed with the factor in samples of this tissue

Co-expressed genes (300):
SFMBT2, PRDM1, DOCK10, ADA2, LIPN, ST8SIA4, ARHGEF6, PLXDC2, CD84, TET2, CIITA, PHACTR1, ITGA4, CCR5, RP11-12A2.1, ADGRE4P, ZNF331, NCKAP1L, NLRP3, IL1B, GAS7, HLA-DRA, CYRIA, MTND5P32, CCL3L1,
CSF1R, ADAM28, CH17-8C20.5, DPYD, RASGEF1B, C5orf58, LCP2, KLHL6, RP11-34E5.4, RP11-925D8.3, PIK3CG, GPR132, ELMO1, HLA-DOA, FPR3, ENTPD1, MTCYBP23, HIVEP1, DISC1, EMILIN2, IL10RA, PSMD8P1, PNRC1, CYSLTR2, SAMHD1,
NFKB1, FGD2, MS4A14, RP11-848G14.5, GPR183, HLA-DPB1, DOCK2, LYST, HLA-DMA, FCGR2C, NR4A2, CD4, KDM6B, NR3C1, FCGR2B, DOCK8, C9orf72, REL, LDLRAD4, ABCA1, MPEG1, GPRIN3, CD80, OR2B11, CYLD,
CD86, PLAUR, KLF3P1, AKAP13, FGL2, RP11-470B22.1, SNX29, ATP8B4, IRAK3, HLA-DQB1, CCL3L3, DENND4A, MSR1, SLC15A3, GAB2, HLA-DQA1, RP11-404O13.4, PTGS2, MTCYBP3, TASL, ADGRE2, RP11-277I20.3, GIT2, IGSF6, NAIP,
LILRB1, CCL3, TLR2, CXCR4, ZNF415P1, HLA-DPA1, GPR84, CLEC4F, ITPR1, HLA-DRB4, DSE, CLEC7A, BEST1, CYBB, AC013264.1, CELF2, SRGN, SLFN11, AHR, HIVEP2, SATB1, SIGLEC10, C5AR1, HLA-DMB, SAMSN1,
CACNA2D3, FCER1A, AOAH, AC010733.5, OR52J1P, PLA2G7, SSH2, ETV6, NCOA3, SERPINB9, GOLGA8N, HLA-DRB1, TBC1D9, DOCK11, ANKRD44, CCRL2, MAFB, UTRN, SCIMP, GRK3, STK17B, ATXN7, CCL4, EDEM1, RP11-254B13.4,
CD300LB, PLXNC1, CD101, MTCO3P23, PTPN22, SLAMF7, TLR6, SLC12A6, RAPGEF1, FOSL2, NOTCH2NLA, CREB5, MTRNR2L11, CCDC88A, RCBTB2P1, GNB4, ZMIZ1, HACD4, OR5B21, PTPRC, NANOGP4, EP300, CSF2RA, CLIC2, GAB3,
NR4A3, IRF4, MCTP1, SDS, TNFAIP3, NFATC2, RP11-191A15.4, RP11-153M7.3, SH2B3, IL10, SLC8A1, FAM180B, EGR2, OR2T7, RPS2P44, CD300E, OLR1, NONOP2, SLCO3A1, NAMPT, LILRB4, IL20, PIK3R5, MTCO1P1, GVINP1,
SLAMF8, TMEM106A, ZFP36, ARHGAP15, CFLAR, OR7E94P, RUBCN, CD1C, CLEC5A, SLED1, LY9, CD83, DCDC1, LAIR1, PRDM2, SP100, GBP4, TNFSF14, MMP19, RP11-272L13.4, PTPRE, WIPF1, LY86, RPS26P21, MS4A6A,
RP11-674I16.1, MTND4P22, IFI30, TNFAIP8, IKZF1, ZNF267, SP110, CCL22, CD72, LPXN, AC079325.6, GPR171, TENM4, AFF3, SEMA4A, ICAM1, CDKL5, NCOA1, RAB31, SUSD6, C4orf36, MTCO1P4, CAP2P1, TTYH2, TRAF1,
CCL4L2, MTND5P2, ZNF548, RP11-153M7.1, TLE4, BCL2, EPB41L3, PDLIM1P4, TDRD6, RPL5P21, BACH1, RNF213, AC005255.6, CPQ, FCHSD2, KMO, HIVEP3, RPGRIP1, ITSN2, KMT2E, TMEM273, LPAR6, NME8, KLF7, GCNT1P3,
STAT4, BCL2A1, FNBP1, SETDB2, MS4A7, IFNAR2, MTCYBP13, QKI, CD48, CD1B, CPVL, GFRA2, MTCO3P35, GSAP, MTND1P5, ERVW-2, C17orf107, CD180, OR4F13P, RP11-571F15.2, ATF7IP, CTB-83J4.3, SDR42E1P5, OR2T34, CERKL
